Ras GTPase binding (GO:0017016)
Saccharomyces cerevisiae, YeastEnrichr library GO Molecular Function 2018

Set type: genes annotated to a Gene Ontology molecular function

Genes (31):
- GIC1 (Gic1p)
- MDR1 (GTPase-activating protein MDR1)
- BUB2 (Bub2p)
- AVO1 (Avo1p)
- NUP2 (nucleoporin NUP2)
- VPS52 (Vps52p)
- RGP1 (Rgp1p)
- MRS6 (GTPase-activating protein MRS6)
- GYP1 (GTPase-activating protein GYP1)
- TEF1 (translation elongation factor EF-1 alpha)
- GIC2 (Gic2p)
- MOG1 (Ran GTPase-binding protein MOG1)
- YRB1 (Ran GTPase-binding protein YRB1)
- SRO7 (Rab GTPase-binding protein SRO7)
- GYP6 (GTPase-activating protein GYP6)
- LOS1 (Ran GTPase-binding protein LOS1)
- VAM6 (Vam6p)
- GYP8 (GTPase-activating protein GYP8)
- GYP5 (GTPase-activating protein GYP5)
- NTF2 (Ran GTPase-binding protein NTF2)
- YIP4 (Yip4p)
- SRO77 (putative Rab GTPase-binding protein SRO77)
- SEC15 (Rab GTPase-binding exocyst subunit SEC15)
- VPS41 (Vps41p)
- MSB3 (Rab GTPase-activating protein MSB3)
- RIC1 (Ric1p)
- TEF2 (translation elongation factor EF-1 alpha)
- GYP7 (GTPase-activating protein GYP7)
- MSB4 (Rab GTPase-activating protein MSB4)
- YRB2 (Yrb2p)
- YIP5 (Yip5p)
